# ZNF335 (zinc finger protein 335)

Organism: Homo sapiens
Source: ChEA3 tissue library, breast
Content: genes co-expressed with the factor in samples of this tissue

Co-expressed genes (300):
OR9G3P, CTC-412M14.6, RP11-46I8.1, BX682235.1, PRAMEF29P, XXYAC-YR12DB5.1, LELP1, IL6RP1, AC005008.3, HTR3D, MUPP, CTD-2017D15.1, COL11A2P1, HMGN2P19, RP11-451O18.1, RP11-8L8.1, WHRN, OR5G1P, RP13-228J13.10, RP11-671E7.1, SEC14L2, MED15P3, PAXBP1P1, RNPS1P1, SERPINA7P1,
DUTP4, PRADC1P1, PRPF19P1, ALOX12P1, FRMD8P1, RP11-972P1.8, CXCR3, TAAR4P, OSTCP2, IGLC4, TREML5P, WNT10A, NXF5, RP11-221H10.2, RP11-555H23.1, ADGRF5P2, BCRP9, RP11-561B11.1, IGHV1OR21-1, RP11-101B14.1, RP11-379P1.4, TULP3P1, MTCO3P46, TRAV8-6, RP11-109E12.4,
BFSP2, NDUFB4P4, IGLV3-31, RP11-641A6.5, RP11-406A20.5, ATP5PDP4, TRBV2, RP1-229K20.8, KB-288A10.19, POLR2KP2, MTND4LP21, LRWD1, IFNA13, OR5M1, RPS26P21, RP11-330M2.3, CTD-2564P9.3, KRTAP4-7, GPR33, RP1-229K20.9, RP11-627D16.2, OR4S1, DDTP1, NEUROD6, CIAO2AP1,
MTAPP1, AC073464.6, CYCSP32, METTL17, BPY2, BPY2B, BPY2C, FNBP1P1, AC244489.1, RPL12P44, KRT18P13, IQCF6, CYTH2, FAM186A, GRXCR1, CFL1P6, NPIPA8, BACH2, RP11-382N13.6, USP17L1, CHRNB3, ABRA, RP11-134K13.2, RPS20P22, TNPO1P1,
CBY2, MTND5P41, RP11-727F15.14, SUMO2P7, RP11-456A14.1, RNF113A, ZNF416, STAT5B, OR7E149P, NOX3, TMEM81, ZNF749, ST13P18, RP11-748H22.2, GZMOP, OR2I1, KCTD2, NSFL1C, RP11-420K14.3, TRBV3-1, CLDN18, ZNF971P, SUGP1, KIF21B, EEF1A1P19,
RP1-305G21.1, GAPDHP41, RTP5, GHRL, INPP5K, ARB2BP, JAML, PIWIL2, RP11-393N4.2, UBE2L4, RP11-23F23.3, UCMA, SNX11, RP11-373E16.1, IFITM4P, RP11-12J10.3, PRAMEF9, THEMIS3P, SELPLG, REEP1, OR51A10P, RBBP8P1, ZNF92P1Y, DUXAP11, CST12P,
PPY2P, ATP6V1F, AC087499.5, AC108039.3, RP11-338C15.2, HORMAD2, PCDHB19P, RP11-19G24.2, RP13-685P2.8, IFNL1, TNRC18P3, CLDN15, BOD1P1, LAIR2, THUMPD3P1, CNIH3, RP11-113D19.9, RPEP3, CYTH1, RP11-599B13.6, RPL23AP60, LENEP, WASF4P, SEC31B, ZNF418,
ZSCAN26, AC134915.1, FAM209B, OR12D2, MUC22, TRIM53CP, AC112198.1, CRY2, RGPD4, RP11-16E23.4, RPL15P21, ZNF561, RPL12P13, PPIAP33, RPL5P32, SEMA6C, ZNF141, AC006538.4, RP11-68D16.2, USP29, OR5G4P, TSHR, RP11-325E5.4, RHBDD2, PRAMEF13,
RP11-1114A5.6, C4orf50, IL9R, ZNF831, CPNE4, REXO1L6P, CYP4F32P, RP1-47A17.1, RELB, CXCR6, KCTD5, ANKZF1, RP11-339A11.3, RP11-434D12.1, RP11-420K14.2, RP11-195C7.2, RPL14P1, KCNN4, RP11-297L17.6, RNPS1, RBM17P2, REXO1L8P, NBPF25P, RP11-32A1.2, OR52L2P,
AP002381.2, RPL13P2, RPL7P60, RPS2P7, PRKCH, YBX1P2, VN1R2, TRBV20-1, OR5G5P, CCER2, RP11-228O6.2, SUMO1P2, RP11-436H11.1, USP32P3, RP3-354N19.1, SPRYD7, STAT4, HCLS1, OPCML, PKMP1, ASZ1, DBH, MARF1, DCAF12L1, CLEC18B,
FNBP1, EEF1A1P1, GPR12, KRTAP5-6, FBXO25, FYN, JMJD7, SPATA12, ADA, FNDC9, KRT18P59, IKZF1, ARX, RP11-278L15.6, NOP56P1, KRTAP5-5, SNX19P3, N4BP1, ZNF589, RPL4P2, TMEM143, WNK3, WIPI2, WFIKKN1, PPP1R15A,
GOLGA2P4, ZBTB49, AOAH, CDK13, CTD-2666L21.3, RHCG, TMEM232, XPC, RP11-690D19.4, RP4-612B18.1, CICP9, MEP1A, OR8J3, LOC102723475, RP11-15E1.4, HMGXB3, SMTNL1, KRTAP9-6, ANP32AP1, GPR4, EEF1A1P3, RPSAP61, CD37, RGPD8, AC008155.2
